acetoin biosynthetic process
Saccharomyces cerevisiae S288C, Gene Ontology annotations

The chemical reactions and pathways resulting in the formation of acetoin, 3-hydroxy-2-butanone.

Identifier: GO:0045151
Synonyms: acetoin anabolism; acetoin biosynthesis; acetoin formation; acetoin synthesis
Parent terms: is a ketone biosynthetic process; is a acetoin metabolic process; is a secondary alcohol biosynthetic process
Aspect: biological process
Evidence codes: RCA reviewed computational analysis

Genes annotated directly: involved in, RCA (4):
BDH1, PDC1, PDC5, PDC6

Complexes and other annotated entities (1):
- Acetolactate synthase complex: involved in, RCA
